CC-LP-1
Homo sapiens, Enrichr library DepMap CRISPR GeneDependency CellLines 2023

Set type: genes whose CRISPR knockout reduces the fitness of a cancer cell line
Resource: https://depmap.org/

Genes (670):
UCHL5, TRMT10C, EXOC2, TMEM11, HEMK2, NDUFAF4, ATPAF2, YME1L1, MRPL20, SLC38A2, E2F3, MRPL17, KAT14, NDUFAF5, UQCRB, ARHGEF7, MLX, NAA38, DCTN1, MPRIP, WAPL, TRMT61A, ZEB2, VAPA, MRPS25,
MRE11, CHTF18, XRCC4, SDHAF2, SLC7A1, NDUFB2, PFDN4, ZC3H13, TBL1XR1, FOSL1, FH, TMX2, DOLK, CEP152, RARS2, ITGB5, ORC3, ICMT, UGP2, MALSU1, ACAD9, MAPKAP1, SLC30A9, ENO1, DIDO1,
PIK3R4, GGCX, SLMAP, TLN1, SLC25A26, CHTF8, GID4, POLR2M, CPAP, PTCD1, YAP1, SLF2, NR0B2, RAD51B, TUBD1, FURIN, GTPBP3, VCL, NMNAT1, ATP5PF, RCOR1, HMGN1, INTS15, SETDB1, TXNRD1,
NDUFA6, TWNK, EXTL3, RPUSD4, TRNAU1AP, C18ORF21, EEFSEC, ESCO2, CACNB3, SLC3A2, MRPL2, SERP1, PRDX1, FRS2, LARS2, MRPL13, VPS52, TBC1D28, B3GAT3, NDUFB6, NDUFA1, ZNHIT1, TFPT, SLIRP, MRPL15,
PBX2, AIFM1, TXNDC9, COQ6, NXT1, SEPTIN14, FARS2, ZNF91, IPPK, COX4I1, CHD8, FIS1, TOMM70, PDCL3, QRSL1, DIAPH3, OXSM, PPP2R2A, NDUFA9, AURKAIP1, ATM, CYB5B, MRPL58, C6orf89, STEAP3,
GOLGA8M, RCC1L, CDK5RAP2, CCDC144A, NDUFA2, MAEA, MRM2, DLD, NFRKB, FLII, COXFA4, COX15, GPI, PCYT2, CPOX, DPH5, LENG1, CTC1, GART, ISCA1, METTL1, MTRFR, SLC2A1, MRPL22, RPRD1B,
HARS2, VPS16, ACACA, NDUFB4, NDUFA10, SLX4, NFKBIE, PRDM10, TSEN34, RIC8A, MBTD1, VPS45, REV3L, EMC1, SPRING1, PPP1R35, CHD1, DARS2, IBA57, NDUFAF7, DCPS, PTAR1, MRPL18, SDHB, BAP1,
PDCD6IP, NDE1, PRDX2, ATP2B1, CTNNB1, TMEM242, MRPS35, COA3, USP1, AHCYL1, ZZZ3, DDX28, WDR73, MEIOC, MRPL23, ELAVL1, COX10, DNLZ, SERF2, SLC25A19, ECSIT, AP2B1, KIF20B, DMAC1, TRMT6,
COX6B1, MRPS28, TADA1, DROSHA, COQ2, NR2C2AP, ATIC, LCMT1, TADA3, CEP85, RTRAF, RABIF, TEDC2, YIPF3, COX18, PTTG1, VEZT, IGF1R, PTMS, FOXRED1, IMMT, OR6C6, ALX3, NDUFA13, MRPS26,
DPH6, PAK2, SHOC2, MRPL12, SLC13A2, PTDSS1, STT3A, MESD, UBE2V1, FDX1, SFTA2, CDS2, NDUFV1, EMC4, SPATA31A7, C1QBP, MRPS7, KMT2D, COA5, PIGH, EXT2, CCP110, TPRKB, SEPSECS, CS,
ADNP, PRR12, LRRC37A3, C17orf58, CAMLG, EXOC7, MRPS6, ANKRD49, FGFR1, BCAR1, TMCO6, ELMO2, COX14, COX5B, COG5, XPR1, SSR2, SPICE1, DPY30, PET117, TADA2A, CDC25A, PGM3, EPOP, RMND1,
LENG8, SLC25A1, KRTAP5-3, ARPC2, SMARCD2, NDUFB5, UQCR11, SAP130, CNPY2, PPA2, IDH3A, TEFM, VPS53, CWC25, MIPEP, COA7, ERCC6L, PDCL, GTF3C6, PARS2, TUBE1, SLC25A22, KRTAP19-3, GFM1, ERAL1,
COQ5, MRPL11, FOXD4L5, ZNRD2, ADAT2, LIN54, ACTR5, PPIP5K2, NDUFC1, B3GALT6, TSFM, NME2, CAMSAP2, DLST, TACC3, COA6, BRAP, SLC25A38, ATP6V0A1, MECR, ACSL3, NSUN4, EEIG2, CUL2, MTRF1L,
NCDN, GRSF1, RPIA, MTO1, UROS, RDM1, LRRC37A2, NDUFV2, CBLL1, ZNF658, NDUFB11, USE1, CTDSPL2, UTP14A, ITGA2B, IRF2BP2, PSTK, RANBP3, HUS1, GMNN, SCRT1, NFYA, MRPS17, SSBP1, TMEM126B,
FGFR1OP2, LSM12, EED, MTERF4, NDUFS7, TSLIG3B, ADAT3, CHCHD7, NDUFS2, CRAMP1, REXO2, RRAGC, GATC, TRUB2, DICER1, MEAF6, NDUFAF6, PRCC, HIGD2A, POLR1G, RBM15, CYB5R4, SOX9, PRORP, TMEM165,
PIK3CA, MRPS27, GCSH, MRPL9, ACD, SRD5A3, PGLS, ZFP36L2, AKTIP, ZMYM3, SMARCA4, TAF6L, GET4, PRKRIP1, PRPF39, TRIT1, GANAB, UBALD2, HSD17B10, MRPL46, CMTR2, CYC1, BET1, ANKRD52, XRCC2,
RAB5C, CDK6, WDR4, SEPHS2, RHOA, MRPL16, UBAP2L, NIPBL, MARCHF5, PSMF1, KMT2B, MTIF3, COX6C, TCERG1, SEC62, NOA1, FBXO11, PDS5A, DPH2, RAB7A, PNKP, SLC31A1, TEN1, SPAG5, ZNF217,
PLCG1, MGRN1, JUN, ICE2, KCTD10, IMPDH2, EIF5B, PDCD5, RPUSD3, NDUFAF3, MRPL28, PDE12, MRPL47, PHF6, FPGS, MRPS2, MED19, MTIF2, FASTKD5, GADD45GIP1, OR4N2, FCHO2, ATP23, TIPRL, MZT2A,
MRPL3, MRPS33, BCS1L, SMARCC1, ARHGAP27, TIMMDC1, FZR1, GLRX5, MRPL14, VPS54, ITGAV, MRPL40, GATB, TUFM, TRIR, HNRNPA2B1, GFM2, SUPT20H, NGRN, CANT1, THAP7, HSF1, KHDRBS1, PIGY, ARHGAP1,
HMBS, FOXK1, G6PD, ITPK1, FAM50A, NUBPL, MCAT, UBIAD1, SLC25A51, C9orf78, STRIP1, RTN4IP1, PHF12, PTK2, ATF7, UNC50, AMY2A, UQCRQ, ARID1A, RABL2A, MEN1, EDC4, POLG2, PALB2, MMGT1,
METTL17, PXN, ATP5MGL, COQ3, SLC4A7, DPH1, ATXN10, LIAS, ITGB1, TEAD1, SUZ12, KIDINS220, FASN, B4GALT7, TBX1, RTTN, SRRD, PSENEN, FERMT2, MTG1, MRPS9, SNRNP48, CEP55, MRPL42, RBSN,
KDM5A, EXT1, CEP135, MAN1A2, RBM10, TAF4, SVBP, LRP8, NSMCE1, PCNT, GLCE, ZSWIM8, SCLY, CBX1, VMA21, SLC7A5, MIOS, CCDC12, MTERF3, UNC45A, MGAT1, UQCR10, GET1, ATP5ME, BECN1,
COQ7, FASTKD4, MRPL48, GATA3, RRP36, H2BC3, IRS1, CIRSR, MRRF, CDIN1, POLG, SEPTIN2, NARS2, RICTOR, ATP5MG, MRPL44, EZH2, WDR48, PDSS1, SCAF4, SPMAP1, DDA1, MRPL1, MTFMT, GTPBP10,
TNPO1, PMVK, LIG1, CPAMD8, PI4KB, CARS2, MRPL24, EHMT2, ATXN7L3, GUCA2A, PDSS2, BRD2, BLTP2, SCO2, ELOF1, WDR44, KAT7, ASPM, CSTF2, PNISR, NDUFB8, EMC6, SLC35B2, NUDT17, COIL,
VPS29, DOLPP1, PAXIP1, ANAPC13, TFB1M, YEATS2, PKN2, CKAP2L, NDUFS3, CHD7, STIP1, DNAAF5, DHX30, HSPA14, MRPL19, MTHFD1, OST4, MRPL50, KDM8, NDUFA3, XYLT2, RAB10, SPIC, GTPBP8, PREPL,
EARS2, SPECC1L, MTF1, NDUFA8, TFAP4, CPD, MRPS18B, CEPT1, PMM2, ALG8, COX11, INPP5K, EXOC8, MYO15A, PSMG1, CCDC9, RAPGEF6, UBE2Z, USP19, PHIP, TSC22D2, NCKAP1, MRM3, NSMCE2, BMPR1A,
RNF40, WWTR1, DDX1, PDZK1, UBE3D, NUP58, WARS2, ARMC6, NDUFA5, COG4, MRPS15, RELA, TRIM28, TAF5L, AARS2, SLC39A9, GNA13, NDUFS1, EP300, DSCC1
